# KEGG_MEDICUS_REFERENCE_ACETYLCHOLINE_CHRM_GNAQ_11_SIGNALING_PATHWAY

Organism: Homo sapiens
Source: MSigDB 2026.2.Hs, KEGG MEDICUS pathways

Pathway Definition from KEGG: Acetylcholine -> CHRM -> (GNAQ,GNA11) -> PLCB. Acetylcholine-CHRM-GNAQ/11 signaling pathway. Pathway ID: N01894. Pathway type: Reference. Pathway class: nt06544 Neuroactive ligand signaling.

Members (9):
- CHRM1 (cholinergic receptor muscarinic 1)
- CHRM3 (cholinergic receptor muscarinic 3)
- CHRM5 (cholinergic receptor muscarinic 5)
- GNA11 (G protein subunit alpha 11)
- GNAQ (G protein subunit alpha q)
- PLCB1 (phospholipase C beta 1)
- PLCB2 (phospholipase C beta 2)
- PLCB3 (phospholipase C beta 3)
- PLCB4 (phospholipase C beta 4)

Exact source: N01894
